# GAGCAGA

Organism: Homo sapiens
Source: miEAA, miRBase Seed family mature

microRNAs (1):
- hsa-miR-4468
